FBXO40 (Homo sapiens): relations recorded in MSigDB transcription factor motif sets

FBXO40 has its expression controlled by CEBPA; ESR1; FOXC1; HOXA4; MEF2A; PTF1A; REPIN1; RXRB; TFAP4; VSX1.